# cellular response to growth factor stimulus

Organism: Caenorhabditis elegans
Source: Gene Ontology annotations
Aspect: biological process
Evidence codes: IBA biological aspect of ancestor; IEA electronic annotation

Any process that results in a change in state or activity of a cell (in terms of movement, secretion, enzyme production, gene expression, etc.) as a result of a growth factor stimulus.

Genes annotated directly (4):
- daf-1 (Cell surface receptor daf-1): involved in, IBA
- daf-4 (Cell surface receptor daf-4;Serine/threonine-protein kinase receptor;receptor protein serine/threonine kinase): involved in, IBA
- sma-6 (Serine/threonine-protein kinase receptor sma-6): involved in, IBA
- sma-9 (Transcription factor sma-9): involved in, IEA

Further genes annotated to more specific terms (19):
- daf-14 (Smad-related protein daf-14)
- daf-3 (Smad protein daf-3)
- daf-5 (Ski protein homolog)
- daf-7 (Dauer larva development regulatory growth factor daf-7)
- dbl-1 (Protein dbl-1)
- drag-1 (Repulsive guidance molecule B homolog drag-1)
- egl-15 (Myoblast growth factor receptor egl-15;receptor protein-tyrosine kinase)
- kdin-1 (KAP NTPase domain-containing protein)
- kin-29 (Serine/threonine-protein kinase kin-29)
- let-756 (Protein let-756)
- obr-3 (PH domain-containing protein)
- rog-1 (IRS-type PTB domain-containing protein)
- sma-10 (Leucine-rich repeats and immunoglobulin-like domains protein sma-10)
- sma-2 (Dwarfin sma-2;MH2 domain-containing protein)
- sma-3 (Dwarfin sma-3)
- sma-4 (Dwarfin sma-4;MH2 domain-containing protein)
- soc-2 (Leucine-rich repeat protein soc-2)
- tig-2 (TGF-beta family profile domain-containing protein)
- unc-52 (Basement membrane proteoglycan;Basement membrane-specific heparan sulfate proteoglycan core protein;Ig-like domain-containing protein)

Identifier: GO:0071363
Parent terms: is a response to growth factor; is a cellular response to endogenous stimulus
Child terms with annotated genes: neurotrophin signaling pathway (1); cellular response to fibroblast growth factor stimulus (5); cellular response to transforming growth factor beta stimulus (7); cellular response to BMP stimulus (11); cellular response to nerve growth factor stimulus (1)
